Disease: D-2-hydroxyglutaric aciduria
Species: Mus musculus
Database: Alliance of Genome Resources disease annotations
Description: An 2-hydroxyglutaric aciduria that involves developmental delay, seizures, weak muscle tone (hypotonia), and abnormalities in the largest part of the brain (the cerebrum), which controls many important functions such as muscle movement, speech, vision, thinking, emotion, and memory.
Identifier: DOID:0050575
Synonyms: D-2-alpha hydroxyglutaric aciduria; D2HGA
Parent terms: is a 2-hydroxyglutaric aciduria
Child terms with annotated genes: D-2-hydroxyglutaric aciduria 1 (1); D-2-hydroxyglutaric aciduria 2 (1)
Evidence codes: IEA electronic annotation

Associated genes (2):
- Idh2 (isocitrate dehydrogenase 2 (NADP+), mitochondrial): implicated via orthology, IEA based on IDH2 (Hsa)
- Idh1 (isocitrate dehydrogenase 1 (NADP+), soluble): implicated via orthology, IEA based on Idh (Dme)

Further genes annotated to more specific terms (1):
D2hgdh
